CSRNP1 (cysteine and serine rich nuclear protein 1)
Homo sapiens, ChEA3 tissue library, urinary

Content: genes co-expressed with the factor in samples of this tissue

Co-expressed genes (300):
JUNB, ZFP36, FOSB, KLF2, PPP1R15A, SOCS3, NR4A1, IER2, ATF3, GADD45B, EGR2, MIDN, JUND, TAMALIN, PIM1, PER1, SLC25A25, TRIB1, DUSP1, RGCC, KLF6, MCL1, EGR1, SERTAD1, CD83,
KLF4, NR4A2, C11orf96, BCL3, WAS, RARA, KDM6B, ARID5A, NFKBIA, GPSM3, DUSP2, OSM, PLEKHO2, CEBPD, SOCS1, CBX4, FOS, DUSP5, ARC, JUN, GZMM, CLEC10A, KLF10, NCF4, NLRP3,
CD69, PTPRCAP, HBEGF, FAM89B, ZNF331, FGFBP2, CD37, GPR183, ERF, LTB, TNFRSF1B, RTP5, CXCR5, CCL4L2, CD4, RGS1, NR4A3, BTG2, CD79A, PLD4, CCL4, RGS2, TPSB2, TPSAB1, PLK3,
IRF1, TAGAP, MTND4P24, CPNE5, TMEM88, ACKR1, CDK2AP2, HCST, PDCD1, MEF2D, CD8B, BCL11B, GMFG, IFITM2, SIRPG, CST3, NFKBID, NCF1C, CXCR4, TRAC, CXCR3, PNRC1, CREM, NAB2, SIT1,
CD3D, NKG7, XCL2, GZMA, IGHG4, MTND6P3, TSPYL2, CD8A, CORO1A, MIDEAS, RP5-1174J21.1, HCLS1, FNBP1, CD247, C17orf107, MAP2K3, TRBV3-1, VPS37B, CMTM7, RUNX3, SLC15A3, RP11-563H6.1, SLC25A28, TNFAIP3, IRF8,
STING1, PIM3, RHOB, NRROS, AC092933.3, KLRF1, IGHG3, MTND6P4, SPI1, TRBC2, EIF1P3, PLEK, RPL7P2, RPL34P34, MTND4LP1, AC008065.1, RP11-328L11.1, RP5-1052M9.1, RP11-67P15.1, MTND4P13, SERTAD3, CLEC4A, SIGLEC7, TRBC1, RP11-174N3.4,
HMGB1P22, MTCO2P2, ARHGAP9, METRNL, BCL2A1, RPL35AP4, FCRL6, CYGB, RP11-655G22.2, LIMD2, RPS23P8, NFATC2, AC008759.1, GZMK, HLA-DPB1, BTG1, MYADM, PPIAL4E, CD300LB, HLA-DRB3, CCL8, RP11-277P12.6, CRTAM, CH17-8C20.5, RP11-234N17.1,
SRF, ROBO2P1, RPS20P14, IFNG, MS4A7, ZFP36L2, CTSW, RP11-12M9.3, RPL32P14, RP11-40C6.2, TRGC2, RP11-36C20.1, SPSB3, NFATC1, NAALADL1, IGLC1, C19orf38, TOB2, HLA-DRB1, MS4A4A, MAFK, MTCO1P3, ADCYAP1, IGFLR1, FGR,
RNASE1, GIMAP5, HES1, BTF3P14, DOK2, ITPRIP, GYPC, PARVG, CTD-2320J21.1, AC012671.2, CXCL16, RP11-24C14.1, HLA-DRA, GGTA1P, ARHGAP4, IGHV7-34-1, CYCSP45, IER3, PHF1, IGLC7, CD300A, JDP2, HLA-DRB4, RASAL3, TIMM8BP2,
VPREB3, SH2D1A, GIMAP7, RTN3P1, MT-ATP8, CTA-276O3.4, C5AR1, AC019084.7, RP11-428I12.1, HIC1, CRIP2, CIMIP2A, MAP3K8, EOMES, LRCH4, BTF3P11, HAS1, AL645728.1, ADAMTS10, RP11-345J4.6, RFX1, CCDC74BP1, CXCL13, RP11-692N5.2, CD52,
ARL2BPP6, CTC-505O3.1, CTD-2528L19.3, RP11-478C6.4, CTD-2184D3.1, IER5, TYROBP, ARHGEF1, YPEL5, ARHGAP30, DUSP8, CD3E, ELL, PTGER4, NCR3, INAFM1, COX7CP1, CTB-159G17.3, PLEKHO1, APOBEC3H, CLEC9A, PSMB10, RP11-253E3.1, GLCCI1, AC092066.6,
C1QA, GPR132, YPEL3, CHMP1B, TBX21, STAT3, SH2D3C, ATP5F1EP2, CD2, IRF2BPL, ZC3H12A, RPL7P9, IGHGP, IGHV1-68, ZFP36L1, RP11-425L10.1, RPL41P2, FCGRT, TRH, RTL5, AC079767.3, RP5-1099D15.1, DUSP4, RGS10, CD300C
